# translation release factor activity, codon specific

Organism: Schizosaccharomyces pombe
Source: Gene Ontology annotations
Aspect: molecular function
Evidence codes: IBA biological aspect of ancestor

A translation release factor that is specific for one or more particular termination codons; acts at the ribosomal A-site and require polypeptidyl-tRNA at the P-site.

Genes annotated directly (1):
- erf1 (cytoplasmic translation release factor class I eRF1): enables, IBA

Identifier: GO:0016149
Parent terms: is a translation release factor activity
